# PMC11034561__F2

Organism: Homo sapiens
Source: Harmonizome dataset PFOCR Pathway Figure Associations 2024
Set type: pathway
Association: protein-pathway associations extracted from figures in published literature
Measurement: association by literature curation

HTRA1 can affect BrM morphology through cleavage of ECM (Fibronection) (Pathway Figure Optical Character Recognition, )

Genes (8):
- HTRA1 (HtrA serine peptidase 1)
- GDF6 (growth differentiation factor 6)
- SMAD2 (SMAD family member 2)
- TGFB1 (transforming growth factor beta 1)
- CD47 (CD47 molecule)
- EFEMP1 (EGF-like fibulin extracellular matrix protein 1)
- SMAD3 (SMAD family member 3)
- VTN (vitronectin)

Study: PMC11034561
Link: https://pfocr.wikipathways.org/figures/PMC11034561__F2.html
